Organism: Mus musculus (genes given as human orthologs)
Source: Harmonizome dataset MPO Gene-Phenotype Associations
Set type: phenotype
Association: gene-phenotype associations from phenotyping studies of knockout mice
Measurement: association by various assays depending on phenotype

Genes (8):
- RAPGEF3 (Rap guanine nucleotide exchange factor 3)
- CSPG4 (chondroitin sulfate proteoglycan 4)
- PCNA (proliferating cell nuclear antigen)
- BSCL2 (BSCL2 lipid droplet biogenesis associated, seipin)
- PRKG1 (protein kinase cGMP-dependent 1)
- PHF2 (PHD finger protein 2)
- CARM1 (coactivator associated arginine methyltransferase 1)
- TLE3 (TLE family member 3, transcriptional corepressor)

Set: abnormal adipose tissue development
anomaly in the process of the formation of the connective tissue composed of fat cells enmeshed in areolar tissue (Mammalian Phenotype Ontology, MP_0011167)
Link: http://www.informatics.jax.org/searches/Phat.cgi?id=MP:0011167
